Organism: Homo sapiens
Source: Enrichr library Jensen DISEASES
Set type: genes associated with a disease
Resource: http://diseases.jensenlab.org/

Genes (10):
COX8C, CYS1, GDF3, HOXA1, ITFG1, KIDINS220, MNX1, NKX2-8, NODAL, SRCAP

Gene list: Tethered spinal cord syndrome
